Organism: Mus musculus
Source: MSigDB 2026.2.Mm, Mammalian Phenotype Ontology

Members (11):
- Kcnj10 (potassium inwardly-rectifying channel, subfamily J, member 10)
- Pou4f3 (POU domain, class 4, transcription factor 3)
- Espn (espin)
- Slitrk6 (SLIT and NTRK-like family, member 6)
- Kcne1 (potassium voltage-gated channel, Isk-related subfamily, member 1)
- Dlx5 (distal-less homeobox 5)
- Zeb1 (zinc finger E-box binding homeobox 1)
- Chd7 (chromodomain helicase DNA binding protein 7)
- Ntrk2 (neurotrophic tyrosine kinase, receptor, type 2)
- Kcnq1 (potassium voltage-gated channel, subfamily Q, member 1)
- Myo6 (myosin VI)

Gene set: MP_ABNORMAL_CRISTA_AMPULLARIS_NEUROEPITHELIUM_MORPHOLOGY
any structural anomaly in the specialized sensory hair cells of the ampullary crest of the ampulla of each semicircular duct
Exact source: MP:0004409
